Organism: Caenorhabditis elegans
Source: WormEnrichr library GO Biological Process GeneRIF Predicted zscore
Set type: genes predicted for the term from their co-expression with genes already linked to it

Genes (200):
snpc-4 mip-1 ect-2 rad-54.L heri-1 gld-3 spd-5 sin-3 F46B6.5 glp-1 cpb-3 F56C9.6 C08F8.3 cdt-2 nos-1 R119.1 mel-28 dna-2 smc-5 morc-1 hpo-40 gla-3 pid-5 drp-1 met-2
rmh-1 mut-7 bltp-2 gon-4 B0511.12 xpf-1 citk-2 egg-5 ubr-5 K12D12.5 smc-6 wrn-1 rif-1.1 rsa-2 ztf-20 rod-1 efl-1 D1044.6 lin-36 Y77E11A.7 brf-1 smgl-2 klp-18 spd-2 lin-5
zen-4 C50B6.3 sqv-5 C28A5.1 deps-1 rga-3 hcp-2 hat-1 prp-8 zwl-1 C30G12.6 npp-15 herd-1 hcp-1 egg-4 Y48G1C.8 K11H3.4 him-1 C50F2.2 W04A8.6 lotr-1 top-2 mes-4 ints-7 memi-1
dnsn-1 T19B4.5 nasp-2 rtel-1 sinh-1 klp-19 hrde-1 ulp-2 mcm-2 nefr-1 F26G1.1 ythc-2 par-3 hcp-4 apr-1 pqn-59 wago-1 chs-1 htp-3 ani-1 srgp-1 C49F5.6 Y53F4B.9 smc-4 set-9
pold-1 emb-5 egg-6 ints-2 ced-3 drsh-1 npp-8 let-99 ced-9 tim-1 dgtr-1 pig-1 npp-6 dog-1 clk-2 F54E12.2 tbcd-1 trcs-2 puf-8 mre-11 athp-2 ifet-1 apc-17 T07C4.3 scc-1
F33E11.3 bmk-1 H04D03.2 wdr-5.3 msh-6 duo-1 npp-3 hira-1 sftb-1 orc-4 mcm-10 snpc-1.2 zyg-9 zyg-12 rrf-3 F57C9.4 fcd-2 mbtr-1 npp-21 tbc-2 T24D1.2 sumv-1 icp-1 Y24F12A.1 sas-1
orc-1 athp-1 cbd-1 polq-1 memi-2 apc-1 hsr-9 sep-1 hrpk-2 prg-1 rcor-1 Y43E12A.3 isw-1 unc-71 R09A8.2 gsox-1 trr-1 C32D5.10 usp-48 npp-7 him-6 smc-3 nemp-1 zim-3 H05L14.2
pole-1 spd-1 aspm-1 nop-1 ztf-8 mip-2 lex-1 Y119C1A.1 cyk-4 ulp-1 scc-3 lin-54 hcp-6 npp-14 wee-1.3 plk-1 F01G4.4 npp-10 duo-3 ppm-1.D cye-1 him-17 nmy-2 gldr-2 ccep-97

Gene set: chromosome organization (GO:0051276)
